establishment of protein localization to postsynaptic membrane
Rattus norvegicus, Gene Ontology annotations

The directed movement of a protein to a specific location in a postsynaptic membrane.

Identifier: GO:1903540
Synonyms: establishment of protein localisation in postsynaptic membrane; establishment of protein localisation to postsynaptic membrane; establishment of protein localization in postsynaptic membrane
Parent terms: is a establishment of protein localization to membrane
Child terms with annotated genes: neurotransmitter receptor transport to postsynaptic membrane (22)
Aspect: biological process
Evidence codes: IMP mutant phenotype

Genes annotated directly (1):
- Rapsn (receptor-associated protein of the synapse): involved in, IMP PMID:19344765

Further genes annotated to more specific terms (22):
Clstn1 Dlg3 Erbin Exoc4 Grip1 Grip2 Lrrc1 Lrrc7 Mapk10 Mylk Nsg1 Rab11a Rab8a Sacm1l Scrib Snap23 Snap47 Stx3 Stx4 Vamp2 Vamp4 Vps35
